GO term: fatty-acyl-CoA catabolic process
Species: Bos taurus
Database: Gene Ontology annotations
Description: The chemical reactions and pathways resulting in the breakdown of a fatty-acyl-CoA, any derivative of coenzyme A in which the sulfhydryl group is in thiolester linkage with a fatty-acyl group.
Identifier: GO:0036115
Synonyms: fatty-acyl-CoA breakdown; fatty-acyl-CoA catabolism; fatty-acyl-CoA degradation
Parent terms: is a fatty-acyl-CoA metabolic process; is a sulfur compound catabolic process; is a purine-containing compound catabolic process; is a nucleoside phosphate catabolic process; is a fatty acid derivative catabolic process
Child terms with annotated genes: medium-chain fatty-acyl-CoA catabolic process (2); butyryl-CoA catabolic process (2); propionyl-CoA catabolic process (2)
Aspect: biological process
Evidence codes: IEA electronic annotation; ISS sequence or structural similarity

Genes annotated directly (1):
- FITM2 (fat storage inducing transmembrane protein 2): involved in, ISS; IEA

Further genes annotated to more specific terms (3):
- A0AAA9T4D8
- MMUT (methylmalonyl-CoA mutase)
- NUDT19 (nudix hydrolase 19)
